Organism: Homo sapiens
Source: Harmonizome dataset GeneSigDB Published Gene Signatures
Set type: PubMedID
Association: gene-PubMedID associations by PubMedID of publication reporting gene signature
Measurement: association by data aggregation

Genes (115):
AHNAK2 AMOTL2 ANXA3 APLP2 ARB2A ARL6IP1 ATXN2 B2M BAMBI BOP1 BRD3 BSG BTF3 CALCOCO2 CAMTA2 CASP6 CCT3 CD47 CFB CKS2 COL17A1 COPS5 COX4I1 COX6B1 COX6C
CRKL CYB5B CYP2A13 DDX3X DNAJA1 DNAJC9 DNPH1 EMG1 ENTPD6 ERP29 FBL FOXO3 FRYL FTH1 GSTP1 H2AC8 HERPUD1 HNRNPA2B1 HNRNPA3 HNRNPCL1 HNRNPM HSP90AB1 HSP90B1 INSIG1 JUND
KANK1 KLF7 LAGE3 LAMB3 LRRFIP1 LSR MAOA MDK MGAT5 MGST3 MNT MSH2 MYCBP2 NACA NACA2 NDUFA1 NDUFS2 NFIL3 NME1 NME1-NME2 OGT PARM1 PCK1 PDZK1IP1 PLAAT3
POLD2 POLR2H PPL PRSS23 PSMD13 PSMD4 PTPRD RABGGTB RBP1 RPS12 RPS12P23 RPS4Y1 RPS5 RUNX1 SAT1 SELENBP1 SERPINA1 SLC25A10 SLC25A13 SLC25A17 SLC7A7 SMPD4 SSBP1 STK3 STRN
SUB1 SULT1A4 TAF7 TARS1 TFF3 TMCC1 TMEM97 TMX4 TUBA4A TUBB2A TXN UBE2E3 UQCRB XRCC5 YIPF3

Gene list: 19328798-SuppTable2
Study: PMID:19328798
Link: http://genesigdb.org/genesigdb/signaturedetail.jsp?signatureId=19328798-SuppTable2
